Organism: Homo sapiens
Source: miEAA, miRPathDB GO Biological process mature

microRNAs (6):
hsa-miR-448 hsa-miR-125a-5p hsa-miR-34a-5p hsa-miR-365a-3p hsa-miR-96-5p hsa-miR-148a-3p

microRNA set: regulation of protein heterodimerization activity
